Organism: Caenorhabditis elegans
Source: Gene Ontology annotations
Aspect: biological process
Evidence codes: IBA biological aspect of ancestor; IMP mutant phenotype

Genes annotated directly (2):
- arl-5 (ADP-ribosylation factor-like protein 5): involved in, IBA
- rei-1 (Guanine nucleotide exchange factor rei-1): involved in, IMP (has input rab-11.1) PMID:26506309

GO term: protein localization to Golgi membrane
A process in which a protein is transported to, or maintained in, a location within a Golgi membrane.
Identifier: GO:1903292
Synonyms: protein localisation in Golgi membrane; protein localisation to Golgi membrane; protein localization in Golgi membrane
Parent terms: is a protein localization to Golgi apparatus; is a protein localization to membrane
